Set: TAL1 G1E mm9
Species: Mus musculus
Database: Enrichr library ENCODE TF ChIP-seq 2015
Set type: target genes near binding peaks of a transcription factor in ChIP experiments
Resource: http://genome.ucsc.edu/ENCODE/downloads.html

Genes (983):
Zfp1, Wbp2, Rnf139, Nup88, Usp33, E2f1, Ache, Pex11a, Zfp451, Xrn2, Sdhaf2, Crebbp, Abhd5, Cox7a1, Cuedc1, Clca2, Orai3, Abcc5, Cbfa2t3, Gfap, Ppm1l, Lgmn, 4930522O17Rik, Mbnl1, Scyl2,
5330413P13Rik, Myc, Vwa8, Snord45c, Gid8, Gsk3a, E230016M11Rik, Kcnn4, Vamp8, Arhgef40, Frmpd1os, Reep6, Nrgn, Chd8, Dynlt4, Bag2, Ier5, Fxn, Csf2rb, Erv3, Snca, Snora16a, Brd9, Mc1r, Or10j3b,
Shld1, Cdc6, S1pr4, Rexo2, Map2k4, Syne3, Atmin, Adam21, B4galt3, Tead3, Acp5, Dcaf11, Inf2, Brd2, Fam234b, Dus3l, Emc10, Hemgn, Senp7, Snhg12, Snora44, Lbr, Triap1, Pkhd1l1, Gpx1,
Rnpc3, Fam117b, Ptpn7, Wbp4, Nfxl1, Ttc29, Optc, Galc, Sgcg, Gal3st2c, Sipa1, Rfc2, P2rx7, Tmem190, F2, Gm10636, 1810064F22Rik, Arhgef12, Pepf, Tom1, Mt1, Wdsub1, Blvrb, Ssx2ip, Daam1,
Tmem14c, Grk5, Ccr1, Slc26a11, Nup107, Garin5a, Zfyve26, Plrg1, Trim15, Med6, Ccdc102a, Cyp4b1-ps2, Nfe2l2, Ccrl2, Nxf1, Ap2a1, Pgm2l1, Snrpd3, 4930509K18Rik, Babam2, Brd7, Dnajc16, Smim8, Bloc1s2, Rgs10,
Utp6, Zfpm1, Lypd8, Kat2a, Spi1, Snord69, Kel, Eml3, Pdcd4, Dtymk, Rnf186, Mtf1, Tnfrsf14, Snhg10, Dennd1a, Dgcr2, Pmf1, Gps2, Fgf2, Cmtr1, Calr, Mir101b, Lmbr1, Clint1, Gga1,
Naaladl1, Or6a2, Ehf, Rnd2, Vps37b, Agpat5, Cpne7, Ptpn6, Snupn, Scd2, Mylk3, Whamm, Sfxn3, BC021767, Ifi30, Gpam, Grk6, Tnfaip2, Gm16287, Tut4, Macir, Mir93, Vmn2r21, Btbd19, Isg20,
Cldn13, Tmod1, Mkln1, Pf4, Traf5, Pno1, Klf10, Zranb2, Aff1, Nedd4, Pnkp, Abcc6, Mir1892, I830077J02Rik, Pofut1, Il4, Baz1a, Clrn3, Pigv, Gabarap, Tmem250, Ints6l, Zrsr2-ps1, Txn2, Alas2,
Gfi1b, Cdan1, Tprg1l, Tifa, Galk1, Atp6v0a1, Erln, Adgrg1, A930017M01Rik, Mir106b, Ccdc39, Vmn2r19, Tango2, Mycbp2, Rbck1, Ahctf1, Thap11, Stat5b, Gp5, Canx, A3galt2, Agfg2, Glrx5, Adgre5, Tbl3,
2810403D21Rik, Gm15880, Ticam1, Uckl1os, Zfp790, Haus8, Krcc1, Ccdc107, Sgsh, Rps6kl1, Macroh2a3, Mat2b, 4632427E13Rik, Acss1, Nob1, AV051173, Gas2l1, Tnk2os, B4galnt1, Slfn5, Natd1, 9230112J17Rik, Lonrf1, 4933416M07Rik, Unc13d,
Nxpe2, Mir3103, Mir1894, Pi16, Rabep2, Rgs18, Prkag1, Mlec, Dux, Nin, Kiss1r, Tbc1d24, Klf1, Fyttd1, Snx22, Grtp1, Zbtb39, Spaca9, Stk11, Txnrd2, Stx11, Nanp, Akp3, Tlcd4, Elf1,
Ier3, Cdt1, Zc3h4, Cdc42ep2, Irf2, Ripply3, Golt1b, Rabgef1, Wrn, Ehbp1l1, E330033B04Rik, Clcn6, Thap6, Fyn, Tmem179b, Sntb2, Rpain, Tmx1, Gm2061, Epb42, Ankrd13a, Asb6, Cdc42ep4, BC048679, Sde2,
Cdk19, Tspo2, Spn, Rnaseh2a, Tlnrd1, Atp2b4, Prdx2, Msh5, Slc43a3, Ccdc24, Evi5, Zfp385a, Or8b3b, Sin3a, Slc30a2, Tedc2, Kdm6a, Cpsf7, Flot1, 4930579G18Rik, Eif5b, Flt3l, Prr13, Ppox, 4930578N18Rik,
2210416O15Rik, Tspyl3, Lyrm1, 1110006O24Rik, Crat, Il9r, Ak8, Eif3i, Slc25a51, Uap1, 9130008F23Rik, Rabggtb, Mzt1, Rabgap1l, Csk, Gucd1, Slc22a23, Pitpnc1, C330024D21Rik, Chp1, Calhm2, Nmnat2, Slc40a1, Clcn3, Senp8,
Ylpm1, Gtpbp2, Bola3, Gatc, Psg16, Aplp2, Nlrp6, 1300002E11Rik, Ermap, Kazald1, Mroh1, Ddx23, Mfsd2b, Mrps23, Id1, 4930465K10Rik, Neurl3, Tef, Rcsd1, Cd274, Srek1, Irak2, Bcl2l13, Arf5, Bccip,
Uba52, Vps13c, Noc3l, Zfp526, 6030468B19Rik, 5730460C07Rik, Fech, Vpreb1a, Slc25a1, Shq1, Fen1, Gdf9, Hbb-b1, Gypa, Alg9, Cep55, Mettl6, Sft2d2, Dnajc19, 2410002F23Rik, Tatdn2, Havcr2, Gm16675, Blm, Abca3,
B9d2, Aqp8, Rab5c, Tmem223, Mcpt2, Dido1, Ces2g, Cd200r4, Tmem131l, Ppm1a, Gadd45g, Clec4d, Utrn, S1pr1, Sec24a, Tnnc1, Arl6ip1, Ndufs5, Ccdc186, Artn, Pogz, Chrm1, Ninj1, BC048644, Elf5,
R3hdm4, Mpp2, Sgf29, Mturn, Cdr2, Pola2, Ctse, Trip13, Slc4a1, Smyd1, Rab35, Comt, Smim1, Comtd1, Trim8, Cep97, Bora, Rnf123, Tceanc, Ddx28, Pkd1l3, Ugt1a6a, Ptma, Bloc1s5, Cyb5r3,
1700109H08Rik, Foxh1, Top3a, Aldh18a1, Eda2r, Pml, Atg4d, Ripor1, Cct3, Zfp219, Papss1, Swt1, Tbc1d15, Aqp3, Selenoi, Upk3b, Samd14, Plscr2, Wdr55, Knl1, AI467606, Marchf6, Add1, Duxf4, Prokr1,
Tmem150a, Usp18, Mir25, Smap2, Spon2, Laptm5, Exoc7, Rnasel, Tespa1, Ccdc92b, Appl2, St3gal2, Pheta2, Asb17os, Egfl8, Ttc39a, Eaf1, Ankrd61, Gm10653, Slfn14, Ifrd2, 1110036E04Rik, Ugcg, Mcpt9, Slc30a10,
Haus4, Ccdc112, 1700008J07Rik, Ero1a, Rab14, Prdx6, Pycr2, Dus2, BC002163, Ppp1r15a, Inafm1, Rhd, Rchy1, Gmnn, Hspb9, Rad51b, Higd1a, Cdk5rap3, Sowaha, Scyl3, Bid, Dedd2, Sh3bp1, Nhlrc4, Dohh,
Rogdi, Wdr93, Sptb, Sec14l1, Usp4, Nxpe4, Cited4, Mybl2, Slc26a1, Nipsnap2, Nrap, Pkd2l2, Pklr, Hnrnph1, Psme3, Art4, Trmt1l, Rybp, Dck, Ceacam3, Ms4a2, Gclm, Slc16a13, Septin1, Akr1c19,
Mrpl52, Ube2l6, Pgs1, 2410004B18Rik, S100z, Mpdu1, Pitrm1, D030028A08Rik, Parp1, Fbxw4, Gm14164, Zfp652os, Wnk4, Emc9, Hmgb2, Pfn3, Neat1, Podxl, Rnf181, Bsg, Cep57, Actl9, Csf2rb2, Med13l, Efhd2,
Ppy, Med17, 1700086O06Rik, B230206H07Rik, C3ar1, Prdx1, Prdm11, Adgrg5, Resf1, Mcph1, Laptm4a, Shmt2, Wwp2, Smim3, 4933440J02Rik, Slc68a2, Ltb4r1, Gm10785, Ap1m2, C330018D20Rik, U2af1, Amph, Slc48a1, Mgst2, Dnm2,
Abcg4, Furin, BC021614, Ep400, 4930515G01Rik, Dennd2c, Atp6v0e, Baz2a, Cryba4, Nutf2-ps1, Rasal1, Smap1, Hyal2, Or52z1, Map2k2, Mov10, Rps26, Rom1, Ntn3, Snx21, A930018P22Rik, Sphk1, Ccr1l1, Itgb3, Inhca,
Nomo1, Micall2, Rcn1, Epb41, Ddit3, Rbm43, Ncoa4, Dele1, Cep70, Tmem86b, Itgb7, Smim5, Btaf1, Gm5547, Smim13, Pnpo, Stau1, Ybx3, Arhgap25, Hk1os, Pdgfrl, Srp54c, Ptpa, Airn, Parp16,
Nprl3, Rpn2, Gm2518, Map1lc3b, Rnase6, Scd3, Grcc10, Tmem258, H4c14, Jade1, Gp1ba, Mgat1, Gm1123, Tfg, Kdg4, Galnt1, Slc39a8, Mvb12b, Scarb1, Hbb-bh1, Slc25a11, Snhg20, Ublcp1, Hcfc2, Eif4g1,
Ndst2, Hectd3, Tmod3, Fam227b, Snord19, Pdk1, Samsn1, Kat2b, Pgls, Ormdl3, Ppp1r13b, Sik3, Slc22a4, Top3b, Nsmaf, Or6k2, Pkd1l2, Grsf1, Itga2b, Hectd1, Bcat2, Dars1, Mgat4b, Gypc, Apeh,
Capn1, Mir5122, Gm7244, Susd6, Aldh8a1, Rnf167, Ptdss2, Septin8, Frrs1, Treml2, Ankfy1, Mef2d, Slc35e2, Pelo, Fcf1, Fam76a, Gm10432, Ggct, Eif2ak1, Lct, Zfp740, Hhex, Prkab1, Ube2r2, Arhgap4,
Jak2, Acyp1, Uba7, Lyl1, Rgs20, Rbks, Slc7a5, Spta1, Ptger4, Ncln, Gm7367, Slc16a10, Fam222a, Slc60a2-ps2, Gadd45a, Dnaaf10, Fyb1, Mir5114, Eif4ebp1, Gtf2ird2, Fam76b, Fads3, Recql, Tspan32, Tmub1,
Stom, Ddx56, Dnaja3, Trp53cor1, H3c6, Ptprv, Daglb, Donson, Shkbp1, E4f1, Chd9, Smcr8, Rhag, Slc25a21, Trim56, Star, Abcb6, Thap4, Arhgdib, Lmo2, Plagl2, Smg5, Epor, Rint1, Lrrc39,
F630206G17Rik, BC048943, Scarletltr, Icam4, Cs, Tlcd5, Ppp2r1b, Gse1, Gpr146, Ypel4, Tbxas1, Hivep1, Zfyve27, Herc1, Clec4e, Ifngr2, Tnks, Grap2, Stmp1, Gpd1, Slc34a3, Uros, Sptbn1, Dstn, Alox5,
Rgs13, Slc25a38, Snora61, Lrrc25, Taf1c, Exd1, Gm10640, Arap3, Ciao1, Tgfb1, Kif23, Rpl14, Metap2, Ttll12, Pank4, Edem3, Rad54l, Mir5123, Paqr7, Scrt1, Ubxn2b, Hibadh, Dync2i2, Neurl1b, Arel1,
Pigq, Mims2, Zbtb12, Ing5, Ankrd48, Spata32, Trappc10, Mkln1os, Rnf128, Nutf2, Hey1, Fam53a, Mthfr, Ppm1g, Otud5, Gaa, Dnajb2, Dnajc8, Creg1, Ccdc117, Amfr, H2-DMa, Tfrc, 2310039L15Rik, Zfp592,
Rmdn3, Clca1, Glo1, Nek9, A930019D19Rik, Oaf, Alg6, Il1b, Hsp90aa1, Commd7, Klhl24, Osbpl7, Il1bos, Plekha4, N4bp2, Nudt19, E130215H24Rik, Pdzd7, Mst1, Slc6a9, Susd1, Depdc1b, Tec, Cabin1, Tfr2,
Spty2d1, Arih1, Mtfr1, Trim10, Map3k14, Cers2, Rac2, Spink4, Zfp239, Cog1, Snord99, Cpa3, Gm20337, Cd200r3, Dao, Slc46a3, Rec8, ORF61, Cmas, Rab30, Prdx3, Ctbp1, Vars1, Tlk1, Hmbs,
Trappc9, Cma2, Mettl3, Lpin1, Ube2f, Dcaf5, Gm10390, Tmem234, Tcp11l2, C030034L19Rik, Gtf2b, Itgb2, Iba57, Parl, Gata1, Pfkfb4, Cpox, Hbb-b2, 9830166K06Rik, Gm5420, Mir1934, Taco1, Spef1, Calml4, Sord,
Alpk3, Txndc11, Myo9b, Gm10658, 5033406O09Rik, Or51a6, Vat1, Tipin, Dhdh, Gnasas1, Pithd1, Asic4, Ppp1r36dn, Cenph, Rmrp, Slc9a1, Trim12c, Tab1, Tigar, Pef1, Uqcrq, Tmem127, Leprot, Zbtb5, Gp9,
Mdc1, Pak6, Usp15, Ca1, Rpp25, Bsdc1, Rmc1, Slc22a8, Ark2n, Isca1, Urod, Ninl, Pik3cb, Myo1a, Phf13, Dcun1d3, Crlf3, Hadh, Arhgef25, Gm6524, Etohd2, Ripply1, Mphosph6, Atg4b, Srsf5,
Npl, Ugt1a6b, Nisch, Tubb3, Mrpl15, Sap25, Rbp2, 4833417C18Rik
